NCI-H647
Homo sapiens, Enrichr library DepMap CRISPR GeneDependency CellLines 2023

Set type: genes whose CRISPR knockout reduces the fitness of a cancer cell line
Resource: https://depmap.org/

Genes (373):
RBM15 VPS16 SETD1B NSRP1 HSD17B10 KRTAP9-6 MIOS PPP2R2A RPUSD4 UBIAD1 ZNF468 SCG5 PHF23 NDUFV1 TKT GALK2 TAPT1 VCL CKS2 VCPIP1 PLEKHM1 DDX19A LUC7L2 CEP135 CA5A
HCFC1R1 C3orf38 NFE2L2 IST1 RNF181 NDUFA13 RPUSD3 HIGD2A NISCH CAND1 ELOF1 PTDSS1 EFNA3 KIFBP EXOC4 LENG8 TOMM20L NDUFS7 ACSL3 CNOT11 ARPC2 TEX101 WDR48 FERMT2 GLRX5
ILK CWC25 TRPM4 TRIM9 ANKRD11 COX6C USP1 LSM14A RAB10 MRGPRX3 SPRING1 BRCA2 CUL2 MIPEP MRPL2 YPEL1 PYURF ZC3H3 TMX2 MIMS1 KIF14 XRCC2 CDH2 CEP295 FFAR2
CHTF18 ADAT3 SPAG5 GOLGA7 BTBD9 TUBA1A MDM2 SCO1 CYB5B STK3 DUXA RTRAF PXN ATP5PF SYNCRIP CDIN1 CAPNS1 DLGAP5 CROCC NEK1 PPIH ACAD9 UFM1 CS P3H1
TMEM52 C9orf78 FMNL1 PPA2 PCDHB2 SETD5 METTL17 RAB7A SSBP3 SMARCC1 CKAP2 BCAN SRC TGM7 MAST2 NCOA5 H4C7 ZNF687 UGT2B11 SRSF4 SIX1 ZC3H13 GLIS2 DPH1 SMG8
RRAGC CERS2 ENO1 NUP188 NFYA CTXN1 PPCS SEPHS2 LYRM2 BIRC6 NDUFB8 GREM2 RFK HSF1 NDUFS2 ZNF593 SPCS1 METTL23 ATP5MG ARHGAP11A SEPTIN14 MSL1 OR2H1 SPICE1 ZFC3H1
LST1 VPS4A YME1L1 MRPS26 TEFM KIF18B SUZ12 BAP1 KRT33A HNRNPR SMARCA4 NPEPPS GIGYF2 PEX1 PHGR1 RNF168 HNRNPA1 SRM ARMC6 CCDC137 CSH2 RANBP1 ADAD2 UFL1 GATAD2A
COG2 CYC1 POGZ WDR4 RNASEH2A MRPL14 KDSR IMPDH2 KPNA2 CARM1 GPX8 SLC4A7 CHTOP COASY GLRX3 NICOL1 GSTM3 CDS2 NSUN4 CEP152 LIN9 LGALS9B SREK1IP1 GPATCH1 OTUD5
TIMM17A SNAP29 PCNT BLTP2 CACNB3 PPP4R3A TRIR ITGAV IDH3A CEP97 CXXC1 HEATR6 POC1A NUDT16L1 RASA4 APH1A RNF25 HNRNPD RPL41 RNF123 XRCC1 JKAMP C18ORF21 TSLIG3B HAP1
AP1G2 PTTG1 HAPSTR1 TRIM46 RNH1 ASPM ZFP69 DNLZ MRPS25 ZNF793 RNF40 UFC1 MACROH2A2 POLR1G KDM8 ESYT1 PIK3CD SRRM2 SMIM7 HNRNPA2B1 TEKT2 FLII NDE1 ANP32D UNC45A
H1-2 MPHOSPH6 MEIOC JUNB RPP25L PRDX1 UMPS ARID1A BARD1 TSEN34 FOXF1 FADD NDUFA5 RSAD1 ZRANB2 VEZT PITRM1 GPI SLC39A10 THRAP3 TFPT ESCO2 ISCA1 CAB39 RBM10
HEMK2 YEATS2 DPH2 ELMO2 AIFM1 SOWAHC OR7G2 TLN1 LMNA TBX2 RHPN1 SH3BP5L SLC33A1 LRRC37A2 H3C11 HIKESHI H3-4 KHDC4 OR4C46 LGALS3BP NSMCE4A VPS45 MRPL17 DLST CCDC12
PCM1 ABRAXAS1 MRM1 CNOT9 PIK3R4 BAZ1B PEX6 RTTN DLK1 UCHL5 SREBF1 BCAP31 KIF2C LAMTOR4 CHCHD3 EPOP TUBD1 PRKRIP1 YTHDF2 MAP2K7 NDUFB6 NXT1 KPNA6 FLAD1 CELSR3
UBR5 MRPL50 C2orf68 MARCHF9 DHX35 MRPS18B UBA6 PRRC2A PALB2 PTK2 AURKAIP1 OR4N2 MBTPS2 HOXD9 MYL7 RMI2 KRABD5 SPNS1 MBTD1 ABCD1 OR4K1 GNAQ VTI1B ACACA DPH6
CCDC124 RRAGA RRAD RAB18 DDA1 CASC3 ARMC5 B3GNT3 CMIP UBA5 SSH1 LENG1 BORCS8 LPO NDUFA6 WDR73 KMT2D UBE2V1 MANF EFR3A MRPL18 WDR76 NUBPL
